Louping ill virus premembrane protein
Homo sapiens, Enrichr library Virus-Host PPI P-HIPSTer 2020

Set type: human proteins that interact, or are predicted to interact, with a virus or viral protein
Resource: http://phipster.org/

Genes (34):
RAD23B, MAFG, PIK3R3, FN1, YWHAE, ATM, RPRD1B, GRB2, APC, PFDN1, HBQ1, STAT3, YWHAH, YWHAB, MTSS2, VCAM1, YWHAQ, YWHAZ, EP300, BAG3, SPTAN1, STAT1, SRC, YWHAG, HSPA5,
UBC, IQCF5, SFN, APP, MARVELD2, HBM, ESR1, DNM1, UBD
